Fibrocystic Disease Of Pancreas
Homo sapiens, Harmonizome dataset DisGeNET Gene-Disease Associations

Link: https://www.disgenet.org/browser/0/1/0/C1527396
Set type: disease
Association: gene-disease associations curated from genetic association studies
Measurement: genetic association by data aggregation from genome-wide association and other genetic association studies

Genes (9):
CFTR, DCTN4, ENG, FCGR2A, SCNN1A, SCNN1B, SCNN1G, TGFB1, TNFRSF1A
